DLX3 (distal-less homeobox 3)
Homo sapiens, ChEA3 tissue library, cervix

Content: genes co-expressed with the factor in samples of this tissue

Co-expressed genes (300):
SNCG, RPRM, RTN4R, RP11-342M3.2, EFNA2, CPLX1, HPD, RTN4RL1, NKX2-8, CTXN1, CBFA2T3, CHCHD10, SDF2L1, ATP6V0C, LRFN1, NKX2-1, CTAG2, FOXO6, MMP15, LRRC26, MRPL41, SYT7, S1PR5, AL034550.1, PRRX2,
INPP5J, ALKBH7, POLRMTP1, HEY2, SGCA, RTN4RL2, MRPS34, CTD-2134P3.2, RP11-80H5.5, SOX18, EMC6, MLF2, PAGE1, GFY, KLF18, NDUFB10, BARX1, BPIFB4, NICOL1, USP2, NME4, OTX1, REEP6, RP5-862P8.3, CYCSP6,
RPL36, GATA5, TLX3, ISM1, CSAG1, AC003006.7, CLPP, CSAG4, HSPB7, IGHVII-44-2, MPV17L2, MRPL4, MRPL23, C6orf136, DNMT3B, NXPH4, FAM174C, FAM78A, GJD3, GADD45GIP1, NHLH1, OAF, MIF, RP11-313M3.1, ZNF296,
GPER1, ADAMTSL5, AF277315.13, MNX1, CALY, GET3, SLC25A22, CBX8, COX5B, ENTPD2, PVRIG2P, GRINA, PRR7, RNASEK, WNT6, AC129492.1, IGSF8, DNMT3L, LAGE3, WBP2, RHOV, GSTA3, MAPK4, NRGN, RPS15,
PFDN6, CTU1, MAGEA12, CACNG3, CCNO, MRPL34, TMEM160, KREMEN2, TLE2, ETV2, C19orf53, ORAI1, PAFAH1B3, PLPPR2, CH507-9B2.2, PDXP, RP11-352E6.2, RTN2, SNRNP25, GPX4, CD70, HHIPL2, IDH3G, RAB5C, RS1,
LMAN2, GAMT, AC006011.4, ECH1, BPIFA2, HOXD4, METTL26, PEMT, DPM3, CAMK2N2, ISL2, TSR3, CTD-3148I10.9, HOXC13, POLR2L, AC112497.1, CXXC1, ATN1, ROGDI, ABCC11, CLDND2, TRIM6-TRIM34, FAM171A2, SPDYC, SHD,
CBX4, GDPD3, NAA38, BSG, CCDC116, MCAT, ATP5F1D, RTL8A, HRCT1, MRPS12, ZGLP1, CTD-2410N18.5, CCER2, SYNGR3, DRD4, IQSEC2, RNF126, FLYWCH2, CCDC137, FBXL16, LYPD3, MIR1199, HOXD11, SPATC1L, LY6E,
TESK1, PIK3R2, CCDC124, PPIB, LTBR, YIF1B, IRX3, ALG3, TMEM147, TRGV9, DCXR, MRPL12, MEF2B, SLC39A3, EXOSC4, NPTX1, MON1A, BCL9, FZD2, CLPTM1, NR2F6, RTL8C, CEBPA, CYB5R3, HOXC4,
PPM1J, PNKD, CTD-2008P7.6, ADM5, SIGMAR1, MAGEB6, PLIN4, CCDC107, AC009299.5, DLX4, ENTREP3, PHOSPHO1, SYCE3, IRX5, CXorf58, EGLN1P1, SOX12, MEIOSIN, TLE5, RPS26P31, SLC25A1, CTC-554D6.1, TESC, AKT1S1, SERPINH1,
INO80B, RP1-179P9.3, GAS2L2, RARG, AC009336.19, PEX14, SELENOO, HECTD3, B4GALT3, FOXA1, RP5-1061H20.3, NDUFAF3, EVI5L, TUFM, STRA13, FYN, FOXL2, FAM131C, PHF23, RP1-169K13.3, TRIR, CACNB2, CITED4, CTD-2200P10.1, DDX54,
FAM234A, NDUFA3, DHRSX, FRAT2, CHCHD6, GRIN2D, PODXL2, ANKRD13B, RP11-638I8.1, GSK3A, POLDIP3, SNRPD2, VKORC1, LDB1, AMHR2, ZNF777, TFPT, MRPL38, RP11-77K12.1, TMEM92, DLX2, SLC7A5, GCAT, FBXL15, RPS26P15,
UNC5A, HOXC6, AP2S1, NIPSNAP1, MRPL55, CTSZ, CKB, PIERCE1, PWP2, ACO2, C19orf81, RP11-831H9.11, LHPP, DLX1, CRELD2, C1QL4, BORCS6, ZNF628, NKD2, ZNF579, TFAP2A, SBK2, MT-ND4, ERF, RP5-1052I5.2
